Organism: Homo sapiens
Source: Gene Ontology annotations
Aspect: biological process
Evidence codes: IBA biological aspect of ancestor; IEA electronic annotation; ISS sequence or structural similarity

Genes annotated directly (3):
- RGS8 (regulator of G protein signaling 8): involved in, ISS
- DTNBP1 (dystrobrevin binding protein 1): involved in, ISS; IEA
- LRRK2 (leucine rich repeat kinase 2): involved in, ISS (occurs in forebrain); IBA; IEA

Further genes annotated to more specific terms (9):
CAV2, DRD2, DRD3, PALM, PRKCA, PRKCB, PRMT5, RGS4, VPS35

GO term: regulation of dopamine receptor signaling pathway
Any process that modulates the frequency, rate or extent of a dopamine receptor signaling pathway activity. A dopamine receptor signaling pathway is the series of molecular signals generated as a consequence of a dopamine receptor binding to one of its physiological ligands.
Identifier: GO:0060159
Synonyms: regulation of dopamine receptor signalling pathway
Parent terms: is a regulation of G protein-coupled receptor signaling pathway
Regulates: regulates G protein-coupled dopamine receptor signaling pathway
Child terms with annotated genes: negative regulation of dopamine receptor signaling pathway (5); positive regulation of dopamine receptor signaling pathway (5); regulation of adenylate cyclase-inhibiting dopamine receptor signaling pathway (1)
